microRNA set: GATA6
Species: Homo sapiens
Database: miEAA, NPInter mature

microRNAs (172):
hsa-miR-101-3p, hsa-miR-105-3p, hsa-miR-106a-3p, hsa-miR-106b-3p, hsa-miR-10a-3p, hsa-miR-10b-3p, hsa-miR-1200, hsa-miR-1206, hsa-miR-1208, hsa-miR-124-3p, hsa-miR-1245a, hsa-miR-1252-5p, hsa-miR-1253, hsa-miR-125a-3p, hsa-miR-125b-1-3p, hsa-miR-126-3p, hsa-miR-1270, hsa-miR-128-3p, hsa-miR-1282, hsa-miR-1284, hsa-miR-1299, hsa-miR-1303, hsa-miR-130b-3p, hsa-miR-1323, hsa-miR-1324,
hsa-miR-138-1-3p, hsa-miR-138-2-3p, hsa-miR-139-3p, hsa-miR-140-3p, hsa-miR-144-3p, hsa-miR-146b-3p, hsa-miR-155-3p, hsa-miR-16-2-3p, hsa-miR-17-3p, hsa-miR-181a-3p, hsa-miR-181b-5p, hsa-miR-181c-3p, hsa-miR-181d-5p, hsa-miR-182-3p, hsa-miR-183-3p, hsa-miR-185-3p, hsa-miR-186-3p, hsa-miR-195-3p, hsa-miR-196a-3p, hsa-miR-196b-3p, hsa-miR-19b-1-5p, hsa-miR-19b-2-5p, hsa-miR-203a-3p, hsa-miR-204-5p, hsa-miR-20a-3p,
hsa-miR-20b-3p, hsa-miR-211-5p, hsa-miR-2115-3p, hsa-miR-2116-3p, hsa-miR-22-3p, hsa-miR-224-3p, hsa-miR-25-3p, hsa-miR-26b-3p, hsa-miR-27a-3p, hsa-miR-27b-3p, hsa-miR-300, hsa-miR-302a-3p, hsa-miR-302b-3p, hsa-miR-302c-3p, hsa-miR-302d-3p, hsa-miR-3065-3p, hsa-miR-30a-3p, hsa-miR-30b-3p, hsa-miR-30c-1-3p, hsa-miR-30d-3p, hsa-miR-30e-3p, hsa-miR-3121-3p, hsa-miR-3123, hsa-miR-3143, hsa-miR-3145-3p,
hsa-miR-3148, hsa-miR-3149, hsa-miR-3157-5p, hsa-miR-3163, hsa-miR-3179, hsa-miR-3180-3p, hsa-miR-3185, hsa-miR-3190-5p, hsa-miR-32-3p, hsa-miR-324-3p, hsa-miR-326, hsa-miR-330-3p, hsa-miR-331-3p, hsa-miR-338-3p, hsa-miR-339-3p, hsa-miR-340-3p, hsa-miR-34b-3p, hsa-miR-361-3p, hsa-miR-363-3p, hsa-miR-367-3p, hsa-miR-375-3p, hsa-miR-376c-3p, hsa-miR-378a-3p, hsa-miR-381-3p, hsa-miR-383-5p,
hsa-miR-384, hsa-miR-410-3p, hsa-miR-4251, hsa-miR-4252, hsa-miR-4255, hsa-miR-4262, hsa-miR-4273, hsa-miR-4277, hsa-miR-4278, hsa-miR-4282, hsa-miR-4299, hsa-miR-4306, hsa-miR-4314, hsa-miR-4319, hsa-miR-4324, hsa-miR-4325, hsa-miR-4329, hsa-miR-449b-3p, hsa-miR-450b-3p, hsa-miR-452-3p, hsa-miR-488-3p, hsa-miR-490-3p, hsa-miR-493-3p, hsa-miR-494-3p, hsa-miR-495-3p,
hsa-miR-496, hsa-miR-501-3p, hsa-miR-504-5p, hsa-miR-506-3p, hsa-miR-507, hsa-miR-508-3p, hsa-miR-518c-3p, hsa-miR-519d-3p, hsa-miR-522-3p, hsa-miR-526b-3p, hsa-miR-539-5p, hsa-miR-544b, hsa-miR-545-3p, hsa-miR-548a-3p, hsa-miR-548c-3p, hsa-miR-548e-3p, hsa-miR-548f-3p, hsa-miR-548m, hsa-miR-548n, hsa-miR-548o-3p, hsa-miR-548q, hsa-miR-548x-3p, hsa-miR-557, hsa-miR-568, hsa-miR-5688,
hsa-miR-569, hsa-miR-578, hsa-miR-587, hsa-miR-609, hsa-miR-618, hsa-miR-620, hsa-miR-634, hsa-miR-643, hsa-miR-653-5p, hsa-miR-675-3p, hsa-miR-7-1-3p, hsa-miR-7-2-3p, hsa-miR-744-3p, hsa-miR-759, hsa-miR-766-3p, hsa-miR-874-3p, hsa-miR-875-3p, hsa-miR-889-3p, hsa-miR-92a-1-5p, hsa-miR-92b-3p, hsa-miR-93-3p, hsa-miR-944
